Organism: Homo sapiens
Source: DSigDB
Evidence: text mining of abstracts

Genes named with it (3):
- PTH (parathyroid hormone): PMID 22329674, 22260362, 20424476, 24935051, 25017668, 23807650
- ALB (albumin): PMID 24975888, 20598905, 24953760, 20736253, 20736253, 20172849
- FGF23 (fibroblast growth factor 23): PMID 23807650, 19965540, 24007207, 21438115, 21438115, 20172849

Compound: Sevelamer hydrochloride
